Transcription factor: Max (Max protein) (part 1 of 3)
Species: Mus musculus
Database: TFLink, small- and large-scale evidence

Targets (8672):
1110004F10Rik, 1700018B08Rik, 1700056E22Rik, 1810010H24Rik, 1810024B03Rik, 1810049J17Rik, 2010109A12Rik, 2310022A10Rik, 2310033P09Rik, 2310057M21Rik, 2310061I04Rik, 2410002F23Rik, 2610008E11Rik, 2610021A01Rik, 2610318N02Rik, 2700049A03Rik, 2810021J22Rik, 3110001I22Rik, 3110070M22Rik, 3830403N18Rik, 4833439L19Rik, 4921504E06Rik, 4930404H24Rik, 4930447C04Rik, 4930469K13Rik,
4930503L19Rik, 4930519P11Rik, 4930523C07Rik, 4930524J08Rik, 4930558K02Rik, 4931422A03Rik, 4933406P04Rik, 4933408J17Rik, 4933427D14Rik, 4933428G20Rik, 4933430I17Rik, 5730522E02Rik, 6430548M08Rik, 6430550D23Rik, 6820408C15Rik, 8030474K03Rik, 9130008F23Rik, 9130213A22Rik, 9430015G10Rik, A330017A19Rik, A4galt, A630001G21Rik, A730061H03Rik, A730071L15Rik, A830005F24Rik,
A930002H24Rik, A930004D18Rik, A930033H14Rik, AA474408, Aaas, Aacs, Aagab, Aamdc, Aamp, Aar2, Aars1, Aars2, Aarsd1, Aasdh, Aasdhppt, Aatf, Aatk, Abca1, Abca17, Abca2, Abca3, Abca5, Abca7, Abca8b, Abcb4,
Abcb6, Abcb7, Abcb8, Abcc1, Abcc10, Abcc4, Abcc5, Abcc8, Abcd2, Abcd3, Abcd4, Abce1, Abcf1, Abcf2, Abcf3, Abcg1, Abcg2, Abcg4, Abhd11, Abhd12, Abhd13, Abhd14a, Abhd14b, Abhd15, Abhd17a,
Abhd17b, Abhd18, Abhd4, Abhd5, Abhd6, Abi2, Abitram, Abl1, Abl2, Ablim1, Ablim3, Abr, Abraxas1, Abt1, Abtb1, Abtb3, Acaa1a, Acaa2, Acaca, Acacb, Acad10, Acad11, Acad8, Acad9, Acadm,
Acadsb, Acap3, Acat1, Acat2, Acbd4, Acbd5, Acbd6, Acd, Acer2, Acin1, Ackr3, Acly, Aco1, Aco2, Acot13, Acot2, Acot4, Acot6, Acot7, Acot8, Acox1, Acox3, Acp2, Acp5, Acp6,
Acrbp, Acsf2, Acsf3, Acsl6, Actb, Actg1, Actl6a, Actn1, Actn2, Actn3, Actn4, Actr10, Actr1a, Actr2, Actr3, Actr3b, Actr6, Actrt3, Acvr1b, Acvr2b, Acy1, Acyp1, Adad2, Adam10, Adam11,
Adam15, Adam17, Adam19, Adam32, Adam8, Adam9, Adamts1, Adamts10, Adamts17, Adamts3, Adamts6, Adamtsl2, Adamtsl4, Adamtsl5, Adap1, Adar, Adarb1, Adat1, Adat3, Adck1, Adck2, Adck5, Adcy3, Adcy7, Adcyap1,
Add1, Add2, Add3, Adgra3, Adgrb3, Adgrg5, Adgrl2, Adgrl3, Adh5, Adh7, Adhfe1, Adipor1, Adipor2, Adk, Adnp, Adnp2, Ado, Adora2b, Adpgk, Adprh, Adprm, Adprs, Adrb2, Adrm1, Adsl,
Adss1, Adss2, Aebp1, Aebp2, Aen, Afap1, Afdn, Aff4, Afg1l, Afg2a, Afg3l1, Afg3l2, Afmid, Aga, Agap1, Agap3, Agbl3, Agbl5, Agfg1, Agfg2, Aggf1, Agk, Agl, Ago1, Ago2,
Ago3, Agpat2, Agpat3, Agpat4, Agpat5, Agrn, Agrp, Agtpbp1, Ahctf1, Ahcy, Ahcyl1, Ahcyl2, Ahdc1, Ahi1, Ahrr, Ahsa1, AI854703, Aida, Aif1l, Aifm1, Aig1, Aim2, Aimp1, Aimp2, Airim,
Ajm1, Ajuba, Ak1, Ak2, Ak3, Ak5, Ak6, Ak8, Akain1, Akap1, Akap10, Akap11, Akap13, Akap7, Akap8, Akap8l, Akip1, Akr1a1, Akr1b1, Akr1b7, Akr1c19, Akr7a5, Akt1, Akt1s1, Akt2,
Akt3, Alad, Alas1, Alcam, Aldh18a1, Aldh1l2, Aldh2, Aldh3a1, Aldh3a2, Aldh4a1, Aldh6a1, Aldh7a1, Aldh9a1, Aldoa, Alg1, Alg10, Alg11, Alg12, Alg13, Alg14, Alg2, Alg3, Alg5, Alg6, Alg8,
Alg9, Alkbh1, Alkbh3, Alkbh4, Alkbh5, Alkbh6, Alkbh7, Alms1, Aloxe3, Alpk1, Alpk2, Alpk3, Als2, Als2cl, Alyref, Alyref2, Amd1, Amdhd2, Amer3, Amigo1, Ammecr1, Ammecr1l, Amotl1, Amotl2, Ampd2,
Amz1, Amz2, Anapc1, Anapc10, Anapc11, Anapc13, Anapc15, Anapc16, Anapc2, Anapc5, Anapc7, Ang, Angpt1, Angpt2, Ank, Ank1, Ank2, Ankfy1, Ankhd1, Ankib1, Ankk1, Ankle1, Ankle2, Ankmy2, Ankra2,
Ankrd1, Ankrd10, Ankrd12, Ankrd13a, Ankrd13c, Ankrd16, Ankrd17, Ankrd2, Ankrd24, Ankrd26, Ankrd28, Ankrd37, Ankrd40, Ankrd42, Ankrd44, Ankrd46, Ankrd48, Ankrd50, Ankrd55, Ankzf1, Anln, Ano1, Ano10, Ano6, Ano7,
Anp32a, Anp32b, Antkmt, Antxr2, Anxa1, Anxa6, Anxa7, Aox1, Ap1ar, Ap1b1, Ap1g1, Ap1g2, Ap1m1, Ap1s1, Ap1s2, Ap2a2, Ap2b1, Ap2m1, Ap2s1, Ap3b1, Ap3d1, Ap3m1, Ap3s2, Ap4e1, Ap4m1,
Ap4s1, Ap5b1, Ap5m1, Ap5s1, Ap5z1, Apaf1, Apba1, Apba3, Apbb2, Apbb3, Apc, Apc2, Apex1, Apex2, Aph1a, Aph1c, Api5, Aplf, Apln, Aplp2, Apmap, Apobec1, Apobec3, Apold1, Apoo,
Appbp2, Appl1, Appl2, Aprt, Aqp11, Aqp5, Aqp8, Aqp9, Aqr, Arap1, Arb2a, Arc, Arel1, Arf1, Arf2, Arf3, Arf4, Arf6, Arfgap1, Arfgap2, Arfgap3, Arfgef1, Arfgef2, Arfip1, Arfip2,
Arfrp1, Arglu1, Arhgap1, Arhgap10, Arhgap11a, Arhgap12, Arhgap15, Arhgap18, Arhgap21, Arhgap22, Arhgap23, Arhgap24, Arhgap26, Arhgap27, Arhgap28, Arhgap29, Arhgap30, Arhgap32, Arhgap33, Arhgap35, Arhgap39, Arhgap4, Arhgap45, Arhgap8, Arhgdia,
Arhgdib, Arhgdig, Arhgef1, Arhgef10, Arhgef10l, Arhgef17, Arhgef18, Arhgef19, Arhgef2, Arhgef26, Arhgef39, Arhgef4, Arhgef7, Arid1a, Arid2, Arid3b, Arid4a, Arid4b, Arid5a, Arih1, Arih2, Ark2c, Ark2n, Arl1, Arl14ep,
Arl16, Arl2, Arl2bp, Arl3, Arl4a, Arl4c, Arl4d, Arl5a, Arl5b, Arl5c, Arl6, Arl6ip1, Arl6ip4, Arl6ip5, Arl6ip6, Arl8a, Arl8b, Armc1, Armc10, Armc2, Armc6, Armc7, Armc8, Armc9, Armcx2,
Arpc1a, Arpc2, Arpc3, Arpc5, Arpc5l, Arrb1, Arrdc1, Arrdc2, Arrdc3, Arsa, Arsg, Arsk, Art4, Arv1, Arx, Asah1, Asap1, Asap2, Asb1, Asb13, Asb15, Asb3, Asb5, Asb6, Asb7,
Asb8, Ascc1, Ascc2, Ascc3, Ascl2, Ascl4, Asf1b, Ash1l, Ash2l, Asic3, Asic4, Asl, Asns, Asnsd1, Aspa, Asph, Asphd1, Asphd2, Aspscr1, Asrgl1, Ass1, Aste1, Asxl1, Asxl2, Atad1,
Atad2, Atad2b, Atad3a, Atad5, Ate1, Atf1, Atf2, Atf3, Atf4, Atf5, Atf6, Atf7, Atf7ip, Atf7ip2, Atg10, Atg101, Atg13, Atg14, Atg16l1, Atg16l2, Atg2a, Atg2b, Atg3, Atg4b, Atg4c,
Atg5, Atg7, Atg9a, Atg9b, Atic, Atl1, Atl2, Atl3, Atm, Atmin, Atn1, Atoh1, Atoh8, Atosa, Atosb, Atox1, Atp10a, Atp10d, Atp13a1, Atp13a2, Atp13a3, Atp1a1, Atp23, Atp2a2, Atp2b1,
Atp2c1, Atp5f1a, Atp5f1b, Atp5f1c, Atp5f1d, Atp5f1e, Atp5if1, Atp5mc1, Atp5mc2, Atp5mc3, Atp5me, Atp5mf, Atp5mg, Atp5mj, Atp5mk, Atp5pb, Atp5pd, Atp5pf, Atp5po, Atp6ap2, Atp6v0a1, Atp6v0b, Atp6v0c, Atp6v0d1, Atp6v0e,
Atp6v1a, Atp6v1b2, Atp6v1c1, Atp6v1d, Atp6v1f, Atp6v1g1, Atp6v1h, Atp7a, Atp7b, Atp8a1, Atp8b2, Atp8b5, Atp9b, Atpaf1, Atpaf2, Atpsckmt, Atraid, Atrip, Atrn, Atrnl1, Atxn10, Atxn1l, Atxn2, Atxn2l, Atxn3,
Atxn7, Atxn7l1, Atxn7l2, Atxn7l3, Atxn7l3b, AU040320, Aunip, Aup1, Aurka, Aurkaip1, Aurkb, Auts2, Avl9, Avpi1, AW146154, AW554918, Axdnd1, Axin1, Axl, Azi2, Azin1, B230217C12Rik, B230307C23Rik, B3galnt2, B3galt4,
B3galt5, B3galt6, B3gat3, B3gnt2, B3gnt7, B3gnt9, B4galnt1, B4galnt4, B4galt1, B4galt2, B4galt5, B4galt7, B4gat1, B930094E09Rik, B9d1, Baalc, Babam2, Bace1, Bach1, Bach2, Bad, Bag1, Bag2, Bag4, Bag5,
Bahcc1, Baiap2, Baiap2l1, Bak1, Bambi, Banf1, Banp, Bap1, Bard1, Barhl1, Basp1, Batf, Batf2, Bax, Baz1a, Baz1b, Baz2b, Bbc3, Bbof1, Bbs5, Bbs7, Bbx, BC024978, BC025920, BC029722,
BC049762, BC106179, Bcan, Bcap29, Bcar3, Bcas2, Bcas3, Bcat1, Bcdin3d, Bckdha, Bckdk, Bcl11a, Bcl2, Bcl2l1, Bcl2l11, Bcl2l12, Bcl3, Bcl6, Bcl7a, Bcl7b, Bcl7c, Bcl9l, Bclaf1, Bco2, Bcor,
Bcs1l, Bdh2, Becn1, Begain, Bend3, Bend6, Bet1, Bet1l, Bfar, Bhlha15, Bhlhe40, Bhlhe41, Bicc1, Bicdl1, Bin1, Bin2, Bin3, Birc2, Birc3, Birc5, Birc6, Bivm, Blcap, Blm, Blmh,
Blnk, Bloc1s1, Bloc1s2, Bloc1s3, Bloc1s4, Bloc1s6, Bltp3a, Blvra, Blvrb, Blzf1, Bmf, Bmp2k, Bmp4, Bmp6, Bmp7, Bmper, Bmpr1a, Bmpr2, Bms1, Bmyc, Bnc2, Bnip1, Bnip2, Bnip3, Bnip3l,
Bod1, Bod1l, Bok, Bola1, Bola2, Bola3, Boll, Bop1, Bora, Borcs6, Borcs7, Borcs8, Bpi, Bpnt1, Bpnt2, Bptf, Braf, Brap, Brat1, Brca1, Brca2, Brd1, Brd10, Brd2, Brd3,
Brd4, Brd7, Brd8, Brd9, Brdt, Brf1, Brf2, Bri3bp, Brinp2, Brip1, Brix1, Brme1, Brms1, Brms1l, Brox, Brpf1, Bscl2, Bsg, Bst2, Btaf1, Btbd1, Btbd10, Btbd18, Btbd19, Btbd3,
Btbd6, Btbd7, Btbd8, Btbd9, Btf3, Btf3l4, Btg1, Btg2, Btg3, Btk, Btn2a2, Btnl10, Bub1b, Bud13, Bud23, Bud31, Bysl, Bzw1, C1d, C1qbp, C1ql1, C1ql4, C1qtnf1, C1rl, C2,
C2cd2, C2cd2l, C2cd3, C2cd4a, C2cd5, Ca10, Ca12, Ca14, Ca5a, Ca7, Ca9, Caap1, Cab39, Cab39l, Cabin1, Cabp1, Cachd1, Cacna1a, Cacna1b, Cacna1h, Cacna2d1, Cacnb1, Cacnb2, Cacnb3, Cacng2,
Cacng3, Cactin, Cacul1, Cacybp, Cad, Cadm1, Cadm4, Cadps, Cadps2, Cage1, Calb1, Calb2, Calcoco1, Calcrl, Cald1, Calm1, Calm2, Calm3, Calr, Calu, Camk2a, Camk2d, Camk2g, Camk2n2, Camkmt,
Caml, Camsap2, Camta1, Cand1, Cant1, Canx, Cap1, Capn10, Capn15, Capn5, Capn7, Caprin1, Caprin2, Capstert, Capza1, Capza2, Capzb, Card10, Carf, Carhsp1, Carinh, Carm1, Carmil1, Carmil3, Carnmt1,
Cars1, Cars2, Casc3, Caskin2, Casp14, Casp2, Casp3, Casp7, Casp8, Casp8ap2, Cast, Castor1, Castor2, Casz1, Catsper2, Catsperg1, Cav1, Cavin1, Cavin4, Cbarp, Cbfa2t2, Cbl, Cblb, Cbll1, Cbln1,
Cbln3, Cbr2, Cbr3, Cbr4, Cbs, Cbx2, Cbx5, Cbx6, Cbx8, Cc2d1a, Cc2d1b, Ccar1, Ccar2, Ccbe1, Ccdc107, Ccdc112, Ccdc116, Ccdc117, Ccdc122, Ccdc126, Ccdc127, Ccdc134, Ccdc136, Ccdc137, Ccdc138,
Ccdc14, Ccdc146, Ccdc15, Ccdc150, Ccdc157, Ccdc158, Ccdc159, Ccdc163, Ccdc167, Ccdc171, Ccdc174, Ccdc18, Ccdc180, Ccdc181, Ccdc186, Ccdc191, Ccdc192, Ccdc22, Ccdc25, Ccdc28a, Ccdc34, Ccdc38, Ccdc40, Ccdc43, Ccdc47,
Ccdc51, Ccdc57, Ccdc59, Ccdc6, Ccdc61, Ccdc62, Ccdc71l, Ccdc73, Ccdc74a, Ccdc77, Ccdc80, Ccdc82, Ccdc83, Ccdc85b, Ccdc86, Ccdc87, Ccdc88a, Ccdc88b, Ccdc88c, Ccdc9, Ccdc90b, Ccdc91, Ccdc92, Ccdc92b, Ccdc93,
Ccdc97, Ccdc9b, Ccin, Ccl2, Ccl25, Ccl9, Ccm2, Ccn1, Ccn4, Ccna2, Ccnb1, Ccnb2, Ccnb3, Ccnc, Ccnd1, Ccnd2, Ccnd3, Ccndbp1, Ccne1, Ccne2, Ccnf, Ccng1, Ccng2, Ccnh, Ccni,
Ccnj, Ccnk, Ccnl1, Ccnl2, Ccno, Ccnq, Ccnt2, Ccny, Ccnyl1, Ccpg1, Ccr5, Ccs, Ccser2, Cct2, Cct3, Cct4, Cct5, Cct6b, Cct7, Cct8, Ccz1, Cd109, Cd151, Cd164, Cd200r4,
Cd22, Cd248, Cd274, Cd2ap, Cd2bp2, Cd300lf, Cd320, Cd37, Cd40, Cd44, Cd46, Cd47, Cd5, Cd55, Cd59a, Cd63, Cd68, Cd80, Cd82, Cd83, Cd9, Cda, Cdadc1, Cdan1, Cdc123,
Cdc14b, Cdc16, Cdc20, Cdc25a, Cdc25b, Cdc25c, Cdc26, Cdc27, Cdc34, Cdc37l1, Cdc40, Cdc42, Cdc42bpb, Cdc42ep1, Cdc42ep3, Cdc42se1, Cdc42se2, Cdc50a, Cdc5l, Cdc6, Cdc7, Cdc73, Cdca2, Cdca4, Cdca5,
Cdca7, Cdca7l, Cdca8, Cdcp2, Cdh13, Cdh15, Cdh18, Cdh2, Cdh3, Cdhr1, Cdin1, Cdip1, Cdipt, Cdiptos, Cdk1, Cdk10, Cdk11b, Cdk14, Cdk16, Cdk17, Cdk18, Cdk19, Cdk2, Cdk20, Cdk4,
Cdk5, Cdk5r1, Cdk5rap1, Cdk5rap2, Cdk5rap3, Cdk6, Cdk7, Cdk8, Cdkal1, Cdkl1, Cdkl2, Cdkl3, Cdkn1b, Cdkn1c, Cdkn2a, Cdkn2aip, Cdkn2c, Cdkn2d, Cdnf, Cdpf1, Cdr2, Cds2, Cdt1, Cdv3, Cdyl,
Ceacam1, Cebpa, Cebpd, Cebpg, Cebpz, Cebpzos, Cecr2, Celsr2, Celsr3, Cemip2, Cenatac, Cenpa, Cenpb, Cenpe, Cenpf, Cenpk, Cenpl, Cenpm, Cenpn, Cenpo, Cenpp, Cenps, Cenpt, Cenpu, Cenpv,
Cenpw, Cenpx, Cep104, Cep112, Cep120, Cep126, Cep128, Cep131, Cep135, Cep162, Cep164, Cep170, Cep192, Cep20, Cep250, Cep290, Cep295, Cep350, Cep41, Cep44, Cep55, Cep57l1, Cep63, Cep68, Cep70,
Cep76, Cep78, Cep83, Cep85, Cep89, Cep95, Cep97, Cept1, Cercam, Cers1, Cers2, Cers6, Ces2g, Cetn3, Cfap119, Cfap126, Cfap184, Cfap20, Cfap210, Cfap251, Cfap298, Cfap410, Cfap45, Cfap54, Cfap57,
Cfap58, Cfap61, Cfap97, Cfap97d1, Cfdp1, Cfi, Cfl2, Cflar, Cgas, Cgn, Cgref1, Chac1, Chac2, Chadl, Chaf1a, Chaf1b, Champ1, Chchd1, Chchd2, Chchd2l2, Chchd3, Chchd4, Chchd5, Chchd6, Chchd7,
Chd1l, Chd2, Chd6, Chd8, Chd9, Chek1, Chek2, Cherp, Chfr, Chid1, Chit1, Chka, Chmp1a, Chmp1b2, Chmp2a, Chmp3, Chmp4b, Chmp5, Chmp6, Chmp7, Chn2, Chordc1, Chpf, Chpf2, Chrna7,
Chrnb2, Chrnd, Chst10, Chst12, Chst5, Chsy1, Chsy3, Chtf8, Chtop, Chuk, Churc1, Ciao1, Ciao2b, Ciao3, Ciapin1, Ciart, Cib1, Cic, Ciita, Cilk1, Cimap2, Cinp, Cipc, Cirbp, Cirsr,
Cisd1, Cisd2, Cisd3, Cit, Cited2, Ciz1, Ckap2, Ckap4, Ckap5, Cklf, Cks1b, Cks2, Clasp1, Clasrp, Clba1, Clca3a1, Clcc1, Clcn2, Clcn3, Clcn5, Clcn7, Cldn12, Cldn23, Cldnd1, Clec2d,
Clhc1, Clic4, Clint1, Clk2, Clk3, Clk4, Cln3, Cln5, Cln8, Clns1a, Clock, Clp1, Clpb, Clpp, Clptm1, Clptm1l, Clpx, Clspn, Clta, Cltc, Cluh, Clybl, Cmas, Cmc1, Cmc2,
Cmip, Cmklr1, Cmpk1, Cmss1, Cmtm6, Cmtr1, Cmtr2, Cmya5, Cnbd2, Cnbp, Cndp2, Cnep1r1, Cnih3, Cnih4, Cnksr3, Cnn3, Cnnm1, Cnnm2, Cnnm3, Cnnm4, Cnot1, Cnot11, Cnot12, Cnot2, Cnot4,
Cnot6, Cnot6l, Cnot7, Cnot8, Cnot9, Cnppd1, Cnpy2, Cnpy3, Cnr1, Cnst, Cntd1, Cntln, Cntnap4, Cntrl, Cntrob, Coa3, Coa4, Coa5, Coa8, Coasy, Cobl, Cobll1, Cog2, Cog3, Cog4,
Cog5, Cog6, Cog7, Cog8, Coil, Col15a1, Col26a1, Col3a1, Col5a1, Col7a1, Commd10, Commd2, Commd3, Commd4, Commd5, Commd6, Commd7, Commd8, Commd9, Comtd1, Copa, Copb1, Cope, Copg1, Copg2,
Coprs, Cops2, Cops4, Cops5, Cops6, Cops7a, Cops7b, Cops8, Cops9, Copz1, Coq10b, Coq2, Coq3, Coq4, Coq5, Coq6, Coq8a, Coq8b, Coq9, Coro1a, Coro1b, Coro1c, Coro2a, Coro2b, Coro6,
Coro7, Cox10, Cox11, Cox15, Cox16, Cox17, Cox18, Cox20, Cox4i1, Cox5a, Cox5b, Cox5b-ps, Cox6a2, Cox6b1, Cox6b2, Cox6c, Cox7a2, Cox7a2l, Cox7c, Cox8a, Cox8c, Coxfa4, Cp, Cpd, Cpe,
Cpeb2, Cpeb3, Cped1, Cplane1, Cplane2, Cplx3, Cpm, Cpne2, Cpne3, Cpox, Cpq, Cpsf1, Cpsf3, Cpsf4, Cpsf6, Cpt2, Cpxm1, Cpz, Cr1l, Crabp1, Cracd, Cracdl, Cramp1, Crat, Crbn,
Crcp, Creb1, Creb3, Creb5, Crebl2, Crebrf, Crebzf, Creg1, Creld1, Creld2, Crem, Crip2, Cript, Crisp2, Crispld2, Crk, Crkl, Crlf3, Crls1, Crnkl1, Crocc, Crot, Crtap, Crtc1, Crtc2,
Crtc3, Cry1, Cry2, Crybg1, Crybg2, Crygn, Cryl1, Cryz, Cryzl2, Cs, Csde1, Csf1, Csf2rb, Csgalnact2, Csk, Csmd3, Csnk1a1, Csnk1d, Csnk1g2, Csnk1g3, Csnk2a1, Cspg4, Cspg5, Cspp1, Csrnp2,
Csrp1, Csrp2, Cst7, Cstb, Cstf1, Cstf2t, Cstf3, Ctbp1, Ctbp2, Ctbs, Ctc1, Ctcf, Ctdp1, Ctdsp2, Ctdspl, Ctdspl2, Cth, Ctif, Ctnna1, Ctnna3, Ctnnb1, Ctnnbl1, Ctnnd1, Ctps1, Ctr9,
Ctsa, Ctsb, Ctsc, Ctsd, Ctsl, Ctss, Ctsz, Cttnbp2, Ctu1, Ctu2, Ctxn2, Cul1, Cul3, Cul4a, Cul4b, Cul5, Cul7, Cul9, Cuta, Cutc, Cux1, Cux2, Cwc15, Cwc22, Cwc25,
Cwc27, Cwf19l1, Cwf19l2, Cxcl1, Cxcl10, Cxcr5, Cxxc1, Cxxc4, Cyb561, Cyb561a3, Cyb561d2, Cyb5b, Cyb5d2, Cyb5r1, Cyb5r4, Cyb5rl, Cyba, Cybc1, Cyc1, Cycs, Cyhr1, Cyp1b1, Cyp2ab1, Cyp2j6, Cyp2r1,
Cyp2u1, Cyp46a1, Cyp4v3, Cyp51, Cyren, Cyth1, Cyth2, Cyth3, Cytip, Czib, D16Ertd472e, D1Pas1, D2hgdh, D3Ertd751e, D5Ertd579e, D630036H23Rik, D8Ertd738e, D930020B18Rik, D930048N14Rik, Daam1, Dab2, Dact3, Dad1, Daglb, Dalrd3,
Dand5, Dap, Dap3, Dapk2, Dapk3, Dars1, Dars2, Dazap1, Dazap2, Dazl, Dbf4, Dbi, Dbil5, Dbn1, Dbp, Dbt, Dcaf1, Dcaf10, Dcaf11, Dcaf12, Dcaf13, Dcaf15, Dcaf17, Dcaf4, Dcaf5,
Dcaf6, Dcaf8, Dcakd, Dck, Dclre1a, Dclre1c, Dcp1a, Dcp1b, Dcp2, Dcph1, Dcps, Dctd, Dctn1, Dctn2, Dctn3, Dctn4, Dctn5, Dctn6, Dctpp1, Dcun1d1, Dcun1d3, Dcun1d4, Dcun1d5, Ddb1, Ddb2,
Ddhd1, Ddhd2, Ddi2, Ddias, Ddit3, Ddit4, Ddn, Ddost, Ddr2, Ddrgk1, Ddt, Ddx1, Ddx10, Ddx11, Ddx17, Ddx18, Ddx19a, Ddx19b, Ddx20, Ddx21, Ddx23, Ddx24, Ddx25, Ddx27, Ddx31,
Ddx39a, Ddx4, Ddx41, Ddx42, Ddx43, Ddx46, Ddx47, Ddx49, Ddx50, Ddx51, Ddx52, Ddx54, Ddx55, Ddx56, Deaf1, Decr2, Dedd2, Def8, Defb42, Degs1, Dek, Dele1, Dennd10, Dennd1b, Dennd2c,
Dennd2d, Dennd3, Dennd4b, Dennd4c, Dennd6a, Dennd6b, Denr, Depdc1a, Depdc1b, Depdc5, Depdc7, Deptor, Derl1, Derl3, Derpc, Des, Desi1, Det1, Dffb, Dgat1, Dgat2, Dgke, Dgkg, Dgkz, Dglucy,
Dguok, Dhcr24, Dhcr7, Dhdds, Dhfr, Dhps, Dhrs1, Dhrs11, Dhrs13, Dhrs3, Dhrs7, Dhrs7b, Dhrs9, Dhtkd1, Dhx15, Dhx29, Dhx30, Dhx32, Dhx33, Dhx34, Dhx35, Dhx36, Dhx37, Dhx38, Dhx40,
Dhx8, Dhx9, Diablo, Diaph1, Diaph2, Diaph3, Dicer1, Dido1, Dimt1, Dip2a, Dip2b, Dipk1b, Dipk2a, Diras2, Dis3, Dis3l, Dis3l2, Disp1, Disp2, Disp3, Dixdc1, Dkc1, Dlc1, Dld, Dlec1,
Dlg1, Dlgap2, Dlgap4, Dll3, Dlst, Dlx1, Dlx2, Dlx4, Dmac1, Dmac2, Dmac2l, Dmap1, Dmc1, Dmpk, Dmrt1, Dmrtb1, Dmrtc2, Dmtf1, Dmwd, Dmxl1, Dmxl2, Dna2, Dnaaf1, Dnaaf10, Dnaaf19,
Dnaaf2, Dnaaf5, Dnah1, Dnah17, Dnai4, Dnai7, Dnaja1, Dnaja2, Dnaja3, Dnaja4, Dnajb1, Dnajb11, Dnajb12, Dnajb14, Dnajb2, Dnajb3, Dnajb4, Dnajb5, Dnajb6, Dnajb9, Dnajc1, Dnajc11, Dnajc13, Dnajc14, Dnajc15,
Dnajc16, Dnajc18, Dnajc19, Dnajc2, Dnajc21, Dnajc24, Dnajc25, Dnajc27, Dnajc3, Dnajc30, Dnajc4, Dnajc5, Dnajc6, Dnajc7, Dnajc8, Dnajc9, Dnal4, Dnali1, Dnase1l1, Dnase1l3, Dnase2a, Dnhd1, Dnlz, Dnm1, Dnm1l,
Dnm3, Dnmt1, Dnmt3a, Dnpep, Dnph1, Dnttip1, Dnttip2, Dock1, Dock2, Dock7, Dock8, Dock9, Dohh, Dok3, Dok4, Dolk, Donson, Dop1a, Dop1b, Dot1l, Dpagt1, Dpf1, Dpf2, Dph1, Dph2,
Dph3, Dph5, Dph6, Dph7, Dpm1, Dpm2, Dpm3, Dpp3, Dpp6, Dpp7, Dpp8, Dpp9, Dpy19l1, Dpy19l2, Dpy19l3, Dpy19l4, Dpy30, Dpysl2, Dpysl3, Dpysl5, Dr1, Dram1, Drap1, Drc2, Drc3,
Drc8, Drd1, Drg1, Drg2, Drosha, Dscc1, Dsel, Dsn1, Dst, Dstn, Dstyk, Dtd1, Dtd2, Dtl, Dtwd1, Dtwd2, Dtx1, Dtx3l, Dtx4, Dtymk, Duox2, Duoxa1, Duoxa2, Dus1l, Dus2,
Dus4l, Dusp1, Dusp11, Dusp12, Dusp14, Dusp16, Dusp18, Dusp2, Dusp22, Dusp23, Dusp28, Dusp3, Dusp6, Dusp7, Dut, Dux, Dym, Dync1h1, Dync1li1, Dync1li2, Dync2h1, Dync2i1, Dynll1, Dynlrb2, Dynlt2b,
Dynlt4, Dynlt5, Dyrk1b, Dyrk3, Dzank1, Dzip1, Dzip1l, E2f1, E2f3, E2f4, E2f5, E2f6, E2f7, E2f8, E4f1, Eaf2, Eapp, Ears2, Ebi3, Ebna1bp2, Ebpl, Ecd, Ece1, Ece2, Ech1,
Echdc1, Echdc2, Echdc3, Echs1, Eci1, Ecpas, Ecsit, Ect2, Ect2l, Eda2r, Edaradd, Edc4, Edem1, Edem2, Edf1, Edrf1, Eea1, Eed, Eef1a1, Eef1akmt3, Eef1akmt4, Eef1b2, Eef1d, Eef1g, Eef2,
Eef2k, Eef2kmt, Eefsec, Eeig2, Eepd1, Efcab11, Efcab14, Efcab7, Efcab9, Efemp2, Efhd2, Efl1, Efnb1, Efnb2, Efr3a, Eftud2, Egf, Egln1, Egln2, Egr2, Egr3, Egr4, Ehbp1, Ehd1, Ehd2,
Ehd3, Ehd4, Ehmt1, Ehmt2, Eid1, Eid2, Eid2b, Eif1, Eif1a, Eif1ad, Eif1ax, Eif1b, Eif2a, Eif2ak1, Eif2ak3, Eif2ak4, Eif2b1, Eif2b3, Eif2b4, Eif2b5, Eif2d, Eif2s1, Eif2s2, Eif2s3x, Eif2s3y,
Eif3a, Eif3b, Eif3c, Eif3d, Eif3e, Eif3f, Eif3g, Eif3h, Eif3i, Eif3k, Eif3l, Eif3m, Eif4a1, Eif4a2, Eif4a3, Eif4b, Eif4e, Eif4e2, Eif4ebp1, Eif4ebp2, Eif4enif1, Eif4g1, Eif4g2, Eif4g3, Eif4h,
Eif5, Eif5a2, Eif5b, Eif6, Elac1, Elac2, Elavl1, Elavl2, Elavl4, Elf1, Elf2, Elf5, Elk1, Elk4, Ell, Ell3, Elmod2, Elmod3, Eloa, Elob, Eloc, Elof1, Elovl1, Elovl2, Elovl3,
Elovl4, Elovl5, Elovl6, Elp1, Elp2, Elp3, Elp6, Emc1, Emc10, Emc2, Emc3, Emc4, Emc7, Emc8, Emc9, Emd, Eme1, Eme2, Emg1, Emilin1, Emilin2, Eml1, Eml4, Eml6, Emp3,
Emsy, En1, En2, Enc1, Endog, Endou, Endov, Eng, Engase, Enkd1, Enkur, Eno2, Eno4, Enoph1, Enox2, Entpd1, Entpd5, Entpd6, Entpd7, Entr1, Eny2, Ep400, Epb41, Epb41l1, Epb41l2,
Epb41l4b, Epb42, Epc2, Epdr1, Epg5, Epha2, Epha6, Ephb1, Ephb6, Epm2aip1, Epn1, Epn2, Epo, Epop, Epor, Eprs1, Eps15, Eps15l1, Eps8, Eral1, Erap1, Erbb2, Ercc1, Ercc2, Ercc3,
Ercc5, Ercc6, Ercc6l, Ercc6l2, Ercc8, Ereg, Erfe, Erg28, Ergic1, Ergic3, Erh, Eri1, Eri2, Eri3, Erich1, Erich2, Erlec1, Erlin1, Erlin2, Ermap, Ermp1, Ero1a, Ero1b, Erp29, Errfi1,
Esco1, Esco2, Esf1, Espl1, Esrp2, Esrra, Esrrb, Esrrg, Esyt1, Esyt2, Etaa1, Etf1, Etfa, Etfb, Etfrf1, Etl4, Etnk1, Ets1, Etv3, Etv4, Etv6, Eva1c, Evc2, Evi2a, Evi2b,
Ewsr1, Exd2, Exo5, Exoc1, Exoc2, Exoc3, Exoc5, Exoc6, Exoc6b, Exoc7, Exoc8, Exog, Exosc1, Exosc3, Exosc4, Exosc5, Exosc7, Exosc8, Exosc9, Ext1, Ext2, Extl2, Eya1, Eya3, Ezh1,
Ezh2, Ezr, F2r, F3, F8, Faah, Faap100, Faap20, Fabp5, Fadd, Fads1, Fads2, Fads3, Fads6, Faf1, Fahd1, Faim, Fam107b, Fam110a, Fam110b, Fam111a, Fam114a2, Fam117a, Fam117b, Fam120a,
Fam120b, Fam133b, Fam135a, Fam149b, Fam161a, Fam161b, Fam162a, Fam168a, Fam168b, Fam171a1, Fam171b, Fam174a, Fam174b, Fam174c, Fam178b, Fam180a, Fam193a, Fam199x, Fam204a, Fam20c, Fam216a, Fam217b, Fam219b, Fam220a, Fam221a,
Fam222a, Fam222b, Fam227b, Fam229b, Fam234b, Fam241b, Fam32a, Fam3a, Fam3c, Fam43a, Fam50a, Fam53a, Fam53b, Fam72a, Fam76a, Fam78b, Fam81a, Fam89a, Fam8a1, Fam90a1b, Fam91a1, Fam98a, Fam98b, Fam98c, Fan1,
Fanca, Fancb, Fancc, Fancd2, Fancf, Fanci, Fancl, Farp1, Farp2, Fars2, Farsa, Farsb, Fas, Fasn, Fastk, Fastkd1, Fastkd2, Fastkd3, Fastkd5, Fau, Faxc, Fbf1, Fbh1, Fbl, Fblim1,
Fbll1, Fbln1, Fbrsl1, Fbxl12, Fbxl13, Fbxl14, Fbxl15, Fbxl16, Fbxl18, Fbxl19, Fbxl2, Fbxl20, Fbxl3, Fbxl5, Fbxl6, Fbxl7, Fbxl9, Fbxo10, Fbxo17, Fbxo22, Fbxo25, Fbxo27, Fbxo28, Fbxo30, Fbxo31,
Fbxo32, Fbxo33, Fbxo34, Fbxo36, Fbxo38, Fbxo42, Fbxo45, Fbxo46, Fbxo47, Fbxo48, Fbxo5, Fbxo7, Fbxo8, Fbxo9, Fbxw11, Fbxw2, Fbxw4, Fbxw8, Fbxw9, Fcf1, Fcgr1, Fcgrt, Fcho2, Fchsd1, Fchsd2,
Fdft1, Fdps, Fdx1, Fdx2, Fdxacb1, Fdxr, Fech, Fem1a, Fem1b, Fen1, Ferry3, Fetub, Fgd3, Fgd4, Fgd6, Fgf15, Fgf7, Fgfbp3, Fgfr1, Fgfr2, Fgfrl1, Fggy, Fgr, Fh1, Fhip1b,
Fhip2a, Fhit, Fhl2, Fhl4, Fhod1, Fibp, Fignl1, Filip1l, Fis1, Fitm2, Fiz1, Fkbp10, Fkbp11, Fkbp14, Fkbp1a, Fkbp2, Fkbp3, Fkbp4, Fkbp6, Fkbp7, Fkbp9, Flad1, Flcn, Flna, Flnb,
Flt3, Flt3l, Flywch1, Fmn1, Fmn2, Fmnl3, Fmo1, Fmo5, Fmr1, Fn1, Fn3k, Fn3krp, Fnbp4, Fndc3a, Fndc3b, Fnip2, Fnta, Fntb, Focad, Fosl2, Foxc1, Foxi3, Foxj1, Foxj3, Foxk1,
Foxk2, Foxm1, Foxn2, Foxn3, Foxn4, Foxo3, Foxo4, Foxp1, Foxp2, Foxp4, Foxred1, Foxred2, Foxs1, Fpgs, Fpgt, Fra10ac1, Frat1, Frat2, Frg2f1, Frmd4a, Frmd5, Frmd6, Frs2, Frs3, Fryl,
Fscn1, Fstl1, Fth1, Fto, Ftsj1, Ftsj3, Fubp1, Fubp3, Fundc1, Fundc2, Furin, Fus, Fut10, Fut8, Fxn, Fxr1, Fyb1, Fyco1, Fyn, Fyttd1, Fzd1, Fzd3, Fzd4, Fzd7, Fzr1,
G2e3, G3bp1, G3bp2, G430095P16Rik, G6pc3, G6pdx, Gaa, Gabarapl2, Gabpa, Gabpb1, Gabpb2, Gabra4, Gabrb1, Gabrb3, Gad2, Gadd45b, Gadd45g, Gak, Gale, Galk1, Galk2, Galns, Galnt1, Galnt10, Galnt11,
Galnt2, Galnt4, Galnt7, Galnt9, Galr3, Galt, Gamt, Gan, Ganab, Gapdh, Gar1, Garem1, Garin1b, Garin5a, Garre1, Gars1, Gart, Gas2, Gas2l1, Gas2l3, Gas7, Gata2, Gata3, Gata3un, Gata4,
Gatad2a, Gatad2b, Gatb, Gatc, Gatd3a, Gatm, Gba1, Gba2, Gbf1, Gbgt1, Gbp4, Gcat, Gcc1, Gcc2, Gcfc2, Gchfr, Gck, Gclm, Gcn1, Gcnt1, Gcsh, Gdap2, Gdf1, Gdf9, Gdi2,
Gdnf, Gdpd1, Gdpd4, Gdpd5, Gdpgp1, Gem, Gemin2, Gemin4, Gemin6, Gemin7, Gen1, Get3, Get4, Gfap, Gfer, Gfm1, Gfm2, Gfod1, Gfod2, Gfpt1, Gfpt2, Gfra4, Gfus, Gga2, Gga3,
Ggact, Ggct, Ggh, Ggnbp1, Ggnbp2, Ggps1, Ggt1, Ggt7, Ggta1, Ghitm, Ghr, Gid4, Gid8, Gigyf2, Gin1, Ginm1, Gins1, Gins2, Gins3, Gins4, Gipc1, Gipc2, Git1, Git2, Gja1,
Gk, Gk5, Gkap1, Gla, Glb1, Glb1l, Glcci1, Glce, Gle1, Glg1, Gli1, Gli2, Gli3, Glipr1, Glipr1l1, Glipr2, Glis1, Glis3, Glmn, Glmp, Glo1, Glod4, Glra1, Glrp1, Glrx2,
Glrx3, Glrx5, Gls, Gls2, Glt28d2, Glt8d2, Glud1, Glul, Glyr1, Gm10190, Gm10308, Gm10384, Gm10549, Gm10643, Gm10644, Gm10699, Gm10762, Gm10941, Gm11175, Gm11992, Gm14137, Gm14548, Gm16253, Gm19426, Gm20390,
Gm20403, Gm20431, Gm20449, Gm20458, Gm20479, Gm20503, Gm20517, Gm20695, Gm20708, Gm20715, Gm21974, Gm21981, Gm21985, Gm21992, Gm26596, Gm26620, Gm26920, Gm26938, Gm26965, Gm27021, Gm27029, Gm28041, Gm28042, Gm28043, Gm28047
